autosomal recessive distal hereditary motor neuronopathy
Danio rerio, Alliance of Genome Resources disease annotations

A spinal muscular atrophy that has material basis in autosomal recessive inheritance.

Identifier: DOID:0111197
Synonyms: autosomal recessive distal spinal muscular atrophy
Parent terms: is a autosomal recessive disease; is a spinal muscular atrophy
Child terms with annotated genes: autosomal recessive distal hereditary motor neuronopathy 6 (1); autosomal recessive distal hereditary motor neuronopathy 7 (1); autosomal recessive distal hereditary motor neuronopathy 8 (1); autosomal recessive distal hereditary motor neuronopathy 9 (1); autosomal recessive distal hereditary motor neuronopathy 10 (1); autosomal recessive distal hereditary motor neuronopathy 1 (1); autosomal recessive distal hereditary motor neuronopathy 2 (1); autosomal recessive distal hereditary motor neuronopathy 4 (2); autosomal recessive distal hereditary motor neuronopathy 5 (1)
Evidence codes: IEA electronic annotation

Associated genes (2):
- rtn2a (reticulon 2a): implicated via orthology, IEA based on RTN2 (Hsa)
- rtn2b (reticulon 2b): implicated via orthology, IEA based on RTN2 (Hsa)

Further genes annotated to more specific terms (10):
- dnajb2 (DnaJ heat shock protein family (Hsp40) member B2)
- vrk1 (VRK serine/threonine kinase 1)
- vwa1 (von Willebrand factor A domain containing 1)
- ighmbp2 (immunoglobulin mu DNA binding protein 2)
- sigmar1 (sigma receptor chaperone 1)
- plekhg5b (pleckstrin homology domain containing, family G (with RhoGef domain) member 5b)
- plekhg5a (pleckstrin homology domain containing, family G (with RhoGef domain) member 5a)
- reep1 (receptor accessory protein 1)
- sord (sorbitol dehydrogenase)
- coq7 (coenzyme Q7, hydroxylase)
